septic arthritis
Homo sapiens, Rat Genome Database disease ontology annotations

An arthritis that involves infection by a pathogen located in joint.

Identifier: DOID:813
Synonyms: Bacterial Arthritis; infectious arthritis; Suppurative Arthritis; viral arthritis
Parent terms: is a arthritis
Child terms with annotated genes: PAPA syndrome (2); reactive arthritis (5)
Evidence codes: EXP inferred from experiment; IEP expression pattern; ISO sequence orthology

Genes annotated directly (5):
- QPCT (glutaminyl-peptide cyclotransferase): ISO PMID:23204180
- CCL4 (C-C motif chemokine ligand 4): IEP PMID:17393419
- TNF (tumor necrosis factor): EXP from CTD PMID:19203382
- CD4 (CD4 molecule): treatment, ISO PMID:1730259
- IFNG (interferon gamma): EXP from CTD PMID:19203382

Further genes annotated to more specific terms (7):
- CYP1A1 (cytochrome P450 family 1 subfamily A member 1)
- HLA-B (major histocompatibility complex, class I, B)
- IL1B (interleukin 1 beta)
- PSTPIP1 (proline-serine-threonine phosphatase interacting protein 1)
- SOD2 (superoxide dismutase 2)
- TAP1 (transporter 1, ATP binding cassette subfamily B member)
- TAP2 (transporter 2, ATP binding cassette subfamily B member)
